# sulfite oxidase deficiency due to molybdenum cofactor deficiency type B2

Organism: Homo sapiens
Source: GenCC gene-disease validity submissions

Genes (1):
- MOCS3 (molybdenum cofactor synthesis 3): limited (autosomal recessive, ClinGen) PMID:15073332 PMID:22453920

Identifier: MONDO:0980701
